# indometacin pharmacodynamics pathway

Organism: Homo sapiens
Source: Rat Genome Database Pathway Ontology annotations
Evidence codes: EXP inferred from experiment

The pathway of indometacin-target interaction and of the biochemical or physiological responses to drug. Indometacin is an inhibitor of cyclooxygenase enzymes and commonly used to reduce fever, pain and swelling in a wide range of conditions. Genetic variations can cause differences in the response of the organism to the drug.

Genes annotated directly: EXP from SMPDB (30):
- CYP4F3 (cytochrome P450 family 4 subfamily F member 3)
- CYP4A11 (cytochrome P450 family 4 subfamily A member 11)
- PTGDS (prostaglandin D2 synthase)
- LTC4S (leukotriene C4 synthase)
- EPHX2 (epoxide hydrolase 2)
- PTGES (prostaglandin E synthase)
- CYP2C8 (cytochrome P450 family 2 subfamily C member 8)
- PTGS1 (prostaglandin-endoperoxide synthase 1)
- TBXAS1 (thromboxane A synthase 1)
- ALOX15 (arachidonate 15-lipoxygenase)
- CYP4F2 (cytochrome P450 family 4 subfamily F member 2)
- PTGIS (prostaglandin I2 synthase)
- PTGS2 (prostaglandin-endoperoxide synthase 2)
- ALOX12B (arachidonate 12-lipoxygenase, 12R type)
- CYP2B6 (cytochrome P450 family 2 subfamily B member 6)
- ALOX15B (arachidonate 15-lipoxygenase type B)
- CYP2J2 (cytochrome P450 family 2 subfamily J member 2)
- GGT1 (gamma-glutamyltransferase 1)
- PLA2G2A (phospholipase A2 group IIA)
- PLA2G4B (phospholipase A2 group IVB)
- PRXL2B (peroxiredoxin like 2B)
- ALOX5 (arachidonate 5-lipoxygenase)
- LTA4H (leukotriene A4 hydrolase)
- CYP2E1 (cytochrome P450 family 2 subfamily E member 1)
- CYP2U1 (cytochrome P450 family 2 subfamily U member 1)
- AKR1C3 (aldo-keto reductase family 1 member C3)
- GPX1 (glutathione peroxidase 1)
- ALOX12 (arachidonate 12-lipoxygenase, 12S type)
- CBR1 (carbonyl reductase 1)
- CYP4F8 (cytochrome P450 family 4 subfamily F member 8)

Identifier: PW:0002315
Parent terms: is a indometacin drug pathway
